Organism: Homo sapiens
Source: TISSUES (Jensen lab), knowledge channel; confidence from 1 to 5
Aspect: BrendaTissueOBO

Genes annotated directly: confidence 4, UniProtKB-RC (182):
ADAMTS4, ADGRE5, AKT1S1, ALDH2, AMPD3, ANP32A, ANTXR2, AOAH, APOBEC3G, ARID4B, ARRDC2, ATP5MJ, B7Z8C9_HUMAN, BANK1, BEST1, BMP2K, BTN3A1, BZW1, CARD9, CCN4, CCND3, CCR3, CD28, CD74, CDK5RAP3,
CELF2, CENPL, CERT1, CHMP3, CHMP6, CISD2, CLCN7, CNBP, CR2, CRLF3, CRTAC1, CSF2RA, CST3, CTSS, CXCL16, CYBRD1, DCAF8, DDOST, DDX49, DIP2B, DMGDH, DOCK11, DPP7, DTNB, ECM1,
EED, EFEMP1, EFEMP2, EI24, EIF3C, EIF3M, ENTPD1, FAAP20, FBXO44, FCGR3A, FCRLB, FGGY, FKBP11, FKBP7, FNTA, FSTL1, GALNT5, GPR132, HDHD2, HINFP, HNRNPL, HOMER1, HOXC6, HOXC9, HTATIP2,
HYAL2, ICA1, IDH3B, IFIT1, IKZF5, IL6ST, ITGB2, KDELR3, KYNU, LAG3, MALL, MAP7D3, MARCO, MBTD1, MCFD2, MEDAG, MEI1, MESD, MLLT3, MMP1, MMP13, MMP3, MON1A, MRPL20, MTFMT,
NACA, NACA2, NBL1, NBN, NCK1, NFYC, NMNAT1, NR2C2AP, OLR1, P4HB, PANK3, PAPLN, PATL1, PCBP2, PCOLCE2, PDHX, PEX6, PIK3AP1, PKN1, PLEKHA7, PNOC, POLR1F, PPP1CA, PPP1CB, PPP1R8,
PRDM8, PRG4, PRSS36, PTGS2, PTPRC, PUM3, RAB1B, RAD52, RDH11, RGS12, RHBDF2, RIPK2, RMC1, RNF114, RNF166, RPS20, RPS6KA4, S100A4, SCAMP5, SDIM1, SELENBP1, SERPINA1, SHC1, SLAMF7, SLC12A9,
SLC66A3, SMPDL3A, SPECC1L, SPG21, SPPL2A, SS18L1, STAT5A, SYNE3, TBC1D10A, TCTN2, TENT5A, THBS4, TIMD4, TM6SF1, TREM1, TRIM62, UBXN11, UNC13D, USB1, VIT, VNN2, VOPP1, VPS37A, VTA1, WDR81,
YIPF1, ZFYVE19, ZNF185, ZNF225, ZNF385B, ZNF770, ZNF773

Term: tendon sheath
A synovial sheath covering a tendon (as in the hand or foot).
Identifier: BTO:0000051
Parent terms: part of tendon
Child terms with annotated genes: synovium (182)
